# Thoracic thymus_CT1_erythroid

Organism: Homo sapiens
Source: Harmonizome dataset HuBMAP ASCT+B Annotations
Set type: cell type
Association: gene-cell type associations from curated genetic association studies
Measurement: association by various assays and literature curation

Genes (10):
AHSP, ALAS2, BLVRB, FAM178B, HBA1, HBA2, HBB, HBG1, HBG2, HBM

Link: http://purl.obolibrary.org/obo/CL_0000764
